ketoacidosis
Mus musculus, Mouse Genome Informatics, Mammalian Phenotype annotations of single-gene genotypes

acidosis resulting from accumulation of ketone bodies

Identifier: MP:0030971
Parent terms: is a acidosis; is a ketosis

Genes whose perturbation gives this phenotype (2):
- Hprt1 (hypoxanthine phosphoribosyltransferase 1): Hprt1<tm1(Ins2-HBEGF)Herr>/Y PMID:20364121
- Insr (insulin receptor): Insr<tm1Shs>/Insr<tm1Shs> PMID:15713666
